Organism: Candida tropicalis MYA-3404
Source: Gene Ontology annotations
Aspect: molecular function
Evidence codes: IEA electronic annotation

Genes annotated directly (1):
- ERG13: enables, IEA

GO term: hydroxymethylglutaryl-CoA synthase activity
Catalysis of the reaction: acetoacetyl-CoA + acetyl-CoA + H2O = (S)-3-hydroxy-3-methylglutaryl-CoA + CoA + H+.
Identifier: GO:0004421
Parent terms: is a acyltransferase activity, acyl groups converted into alkyl on transfer
